Curated Gene Ontology annotations of one organism
Evidence codes: ISS sequence or structural similarity

glutamine synthetase activity (molecular function, GO:0004356)
- P85087 (Glutamine synthetase): enables, ISS

ribulose-bisphosphate carboxylase activity (molecular function, GO:0016984)
- rbcL (Ribulose bisphosphate carboxylase large chain): enables, ISS

Organism: Vitis sp.
